Organism: Homo sapiens
Source: Enrichr library Transcription Factor PPIs
Set type: proteins that physically interact with the named protein or belong to its complex

Genes (36):
CEBPB, CREB1, CREBBP, CRTC1, CRTC2, EMX2, ETS1, HOXA10, HOXA11, HOXA13, HOXA2, HOXA5, HOXA7, HOXA9, HOXB1, HOXB13, HOXB4, HOXB8, HOXC11, HOXC13, HOXD11, HOXD12, HOXD13, HOXD4, HOXD9,
PBX1, PBX2, PBX3, PBX4, PDX1, PKNOX1, SUMO2, SUMO3, TLX1, TLX2, TRMT10B

Set: MEIS1
